iModulon: ResD iModulon
Species: Bacillus subtilis 168
Database: iModulonDB, dataset modulome
Regulator: ResD
Category: Misc. Metabolism
Overlap with the known regulon: precision 48%, recall 56%
Method: independent component analysis of an RNA expression compendium
Expression variance explained: 1.14%

Member genes:
- nasE (BSU_03290): assimilatory nitrite reductase (subunit) [Inorganic ion transport and metabolism]
- nasD (BSU_03300): assimilatory nitrite reductase (subunit) [Energy production and conversion]
- ycnI (BSU_03940): unknown [Function unknown]
- ycnJ (BSU_03950): copper transporter [Inorganic ion transport and metabolism]
- ycnK (BSU_03960): transcription repressor, [SW|DeoR family] [Transcription]
- ydzA (BSU_04240): unknown [Amino acid transport and metabolism]
- ydbL (BSU_04510): unknown [Function unknown]
- fbpB (BSU_04530): [[protein|F899F1EE27E6D503BCC06BC52E3C7FD80B8EF725]]-regulated basic protein, acts as RNA chaperone for [[protein|CE542AE1A32CCD1ABB259E6159F7A37A8078E189]], response to iron limitation [Function unknown]
- ydhE (BSU_05720): unknown [Energy production and conversion]
- yebD (BSU_06390): unknown
- yerA (BSU_06560): unknown [Nucleotide transport and metabolism]
- yfmQ (BSU_07380): unknown [Function unknown]
- hemE (BSU_10120): uroporphyrinogen decarboxylase (uroporphyrinogen III) [Coenzyme transport and metabolism]
- hemH (BSU_10130): coproporphyrin ferrochelatase [Coenzyme transport and metabolism]
- hemY (BSU_10140): coproporphyrinogen oxidase [Coenzyme transport and metabolism]
- yjdB (BSU_11990): unknown
- ctaO (BSU_12080): heme O synthase (minor enzyme) [Post-translational modification, protein turnover, and chaperones]
- hmp (BSU_13040): flavohemoglobin [Energy production and conversion]
- ctaA (BSU_14870): heme A synthase [Post-translational modification, protein turnover, and chaperones]
- ctaB (BSU_14880): heme O synthase (major enzyme)
- ctaC (BSU_14890): cytochrome-c oxidase (subunit II) [Energy production and conversion]
- ctaD (BSU_14900): cytochrome-c oxidase (subunit I) [Energy production and conversion]
- ctaE (BSU_14910): cytochrome-c oxidase (subunit III) [Energy production and conversion]
- ctaF (BSU_14920): cytochrome-c oxidase (subunit IV) [Energy production and conversion]
- ctaG (BSU_14930): unknown [Function unknown]
- yngA (BSU_18170): unknown [Function unknown]
- yozB (BSU_19140): unknown [Function unknown]
- resE (BSU_23110): two-component sensor kinase [Signal transduction]
- resD (BSU_23120): two-component response regulator ([SW|OmpR family]) [Signal transduction]
- resC (BSU_23130): part of the [[protein|495721E4B8BF6FEC01E62E86339560F90776EED1]]-[[protein|97FE84CF968596AC39D19EE2E43DA625147FD702]] haem translocase [Post-translational modification, protein turnover, and chaperones]
- resB (BSU_23140): part of the [[protein|495721E4B8BF6FEC01E62E86339560F90776EED1]]-[[protein|97FE84CF968596AC39D19EE2E43DA625147FD702]] haem translocase [Post-translational modification, protein turnover, and chaperones]
- resA (BSU_23150): extracytoplasmic thioredoxin [Energy production and conversion]
- tasA (BSU_24620): major component of biofilm matrix [Function unknown]
- csn (BSU_26890): chitosanase
- hemA (BSU_28170): glutamyl-tRNA reductase [Coenzyme transport and metabolism]
- ytkA (BSU_30660): unknown [Function unknown]
- ywzB (BSU_36780): unknown [Function unknown]
- ywkB (BSU_37040): unknown [Function unknown]
- maeA (BSU_37050): NAD-dependent malate dehydrogenase [Energy production and conversion]
- fnr (BSU_37310): transcription regulator (Crp family) [Transcription]
- sboA (BSU_37350): subtilosin A
- albA (BSU_37370): radical S-adenosylmethionine enzyme [Energy production and conversion]
- albB (BSU_37380): unknown
- albC (BSU_37390): [SW|ABC transporter ](ATP-binding protein) [Defense mechanisms]
- albD (BSU_37400): ABC transporter (membrane protein)
- albE (BSU_37410): processing protease
- albF (BSU_37420): unknown
- hemQ (BSU_37670): coproheme decarboxylase [Energy production and conversion]
- ywdK (BSU_37930): unknown [Function unknown]
- ywcJ (BSU_38060): unknown [Inorganic ion transport and metabolism]
- ywcE (BSU_38130): holin [Function unknown]
- qoxB (BSU_38160): cytochrome aa3 quinol oxidase (subunit I)
- qoxA (BSU_38170): cytochrome aa3 quinol oxidase (subunit II) [Energy production and conversion]
- cydD (BSU_38730): ABC transporter  (ATP-binding protein) [Defense mechanisms]
- cydC (BSU_38740): [SW|ABC transporter]  (ATP-binding protein) [Defense mechanisms]
- cydB (BSU_38750): cytochrome bd ubiquinol oxidase (subunit II), high affinity terminal oxidase [Energy production and conversion]
- cydA (BSU_38760): cytochrome bd ubiquinol oxidase (subunit I), high affinity terminal oxidase
- yxaL (BSU_39940): unknown [Function unknown]
